Organism: Nakaseomyces glabratus CBS 138
Source: Candida Genome Database phenotype annotations

Genes whose perturbation gives this phenotype (1):
- ABF1 (DNA-binding protein ABF1): misexpression, haploid, classical genetics PMID:34946988

Phenotype: cell cycle progression: abnormal
Progression of cells through the mitotic cell cycle.
